# SEBOX (SEBOX homeobox)

Organism: Homo sapiens
Source: ChEA3, ARCHS4 co-expression library
Content: the 300 genes whose expression follows the factor's most closely across public RNA-seq samples

Co-expressed genes (300):
CFAP144P1, TBC1D3P2, GARIN5B, RNF151, SPATA31A1, TPPP2, HOMER2P2, SPATA31D1, ACTL7B, CCDC188, H1-7, PRSS58, GARIN3, PRR30, FAM187B, TBC1D28, DNAJB8, EVX2, GTF2IP12, KIF2B, GOLGA6L7, SPPL2C, SLC25A1P3, TMEM191C, ODF1,
PRM3, CCDC185, TXNDC2, TRIM42, ACTRT2, SPATA31F1, SPATA31C2, GARIN6, RNASEH1P2, OR10A7, ACTRT1, SPATA31A5, GARIN1B, TMEM191A, GOLGA6L10, SPATA31D5P, GOLGA6D, GOLGA6L3P, SPATA31D3, SPATA3, SPATA31A3, PCSK4, OR2H1, ETDB, HOMER2P1,
SPATA31C1, CCDC54, GOLGA6B, DUSP21, SMIM23, SPATA31F2P, NUP210P1, OR7E104P, CST8, ADAM6, GTF2IP20, TSSK2, GOLGA6L22, NPIPB6, NPIPB4, PFN3, ABT1P1, TMEM191B, TBC1D3F, TNP1, MROH5, UBQLN3, MBD3L1, GOLGA6L2, NPIPB7,
GOLGA6L5P, ELOA2, TBC1D3P1, HMGB4, H1-9P, SPACA4, PRM2, TBC1D3G, CABS1, GOLGA2P6, AKAP4, TBC1D3B, UBL4B, SPANXN5, NSUN4, DNAJB3P, ZNF90P2, RTP5, ART2BP, STPG3, VN1R32P, SPATA31A6, CCDC63, RNF148, SPATA32,
FNDC8, LELP1, SRRM5, TBC1D26, GTSF1L, TTLL8, UBQLNL, IQCF6, TMCO5B, AGAP13P, DRICH1, DNAAF3, PRSS37, TP53TG3HP, SLFNL1, CAPZA3, MEX3B, GOLGA6L17P, SMCP, SPATA31E1, SPZ1, PAGE3, SPATA19, OR7E156P, LRRC37A6P,
PRM1, PPP1R2C, GARIN4, ZMYND15, CCDC196, ACTL9, GOLGA6A, UBE2DNL, GOLGA6C, TSSK6, CRISP2, GOLGA6L6, GARIN2, CIMIP4, HLA-F, HCN4, SUN5, ACSBG2, LRTM3, IRGC, ETNK2, TSSK1B, TMCO2, OR11K1P, TMEM31,
NRARP, ST6GALNAC2, ARL2BPP3, GOLGA8T, HSPA1L, FBXO39, CIMAP1D, SMKR1, LRRC52, ZCCHC13, FSCB, PDSS1P2, BPIFA3, CTAGE1, CLK2P1, MYH7B, SLC6A10P, CCIN, FAM209B, MS4A14, LRRIQ4, CALR3, FAM238B, FNDC11, LMNTD2,
SPANXN1, HSFY1P1, GIGYF2, TSKS, RGPD3, TCP11, TEKT5, RAD21L1, TRMT5, EVX1, TBC1D3, LRRC37A3, ZDHHC19, KRT33A, RPL31P57, FUNDC2P2, KNCN, TEX38, LRRC37A11P, CBY2, ASPDH, PGK2, VCX2, SUMO1P1, TBC1D3H,
ANKRD30BP1, ANKRD30BP3, CPAP, GOLGA2P9, NT5DC4, SPRR2C, PRNT, SSUH2, GARIN1A, GOLGA8F, FAM186A, PROCA1, OR7E101P, GAS2L1P2, SPATC1, LRRC37A12P, AXDND1, AKAP1, GOLGA8K, SPEM1, MZT1P2, OR5E1P, MTRNR2L11, CIMAP2, OR7E26P,
USP6, EFCAB13, DNAJC4, VCY, VCY1B, TRIM17, EIF4BP8, IGSF9, GOLGA6L4, LRRC37A9P, TPD52L3, IGLJ5, SPATA12, CCDC87, FSCN1P1, TMPRSS4, NPIPB9, SPDYE10, ACTL7A, CCDC116, OR6X1, ZNF513, FAM209A, ANKRD53, FAM153A,
MARCHF10, FAM90A1, RGS22, CRADD, BOD1L2, ZBTB47, HSFY1, RNASE11, POU2AF3, TBC1D29P, OR7E33P, SLC25A1P2, CYLC2, ADIG, ZNF578, ZNF646, CCDC187, GOLGA8G, GOLGA6L9, STK32C, OR5AZ1P, ZC3H18, ISG20L2, ZP3RP, SATL1,
CTAGE6, SOX30, GOLGA8UP, OR14A16, TCEA1P1, NPIPB15, TBATA, SSMEM1, RPS6P21, NUMBL, GOLGA8H, TTLL6, HNRNPLP2, VN1R2, PHF1, GOLGA8O, HSFY2, OXCT2, TSSK3, ODF2, CABYR, POLR1HASP, GLRA4, TRBV23OR9-2, IFNK
